Organism: Mus musculus
Source: TransmiR v3, ChIP-seq

Level 1: binding at a predicted promoter (2):
- mmu-mir-5620
- mmu-mir-6236

Transcription factor: Yeats4 (YEATS domain containing 4)
